Failure to thrive (part 1 of 4)
Homo sapiens, Human Phenotype Ontology gene annotations

Failure to thrive (FTT) refers to a child whose physical growth is substantially below the norm.

Identifier: HP:0001508
Synonyms: Faltering weight; FTT; Postnatal failure to thrive; Weight faltering
Parent terms: is a Decreased body weight
Child terms with annotated genes: Severe failure to thrive (16); Failure to thrive in infancy (133); Failure to thrive secondary to recurrent infections (6)

Genes with this phenotype in their diseases (1084):
- AARS1: developmental and epileptic encephalopathy, 29 (OMIM:616339, 3/3); Non-specific early-onset epileptic encephalopathy (ORPHA:442835, frequent)
- AARS2: combined oxidative phosphorylation defect type 8 (OMIM:614096, 2/2)
- AASS: Hyperlysinemia (ORPHA:2203, occasional)
- ABAT: Gamma-aminobutyric acid transaminase deficiency (ORPHA:2066, frequent)
- ABCA12: autosomal recessive congenital ichthyosis 4B (OMIM:242500, 3/12); Congenital ichthyosiform erythroderma (ORPHA:79394, frequent)
- ABCA3: interstitial lung disease due to ABCA3 deficiency (OMIM:610921)
- ABCB11: progressive familial intrahepatic cholestasis type 2 (OMIM:601847)
- ABCC8: Isolated permanent neonatal diabetes mellitus (ORPHA:99885, very frequent); Transient neonatal diabetes mellitus (ORPHA:99886, occasional)
- ABCD4 (ATP binding cassette subfamily D member 4): methylmalonic acidemia with homocystinuria, type cblJ (OMIM:614857, 2/2)
- ABL1: congenital heart defects and skeletal malformations syndrome (OMIM:617602, 5/6)
- ACAD9: Acyl-CoA dehydrogenase 9 deficiency (ORPHA:99901, frequent)
- ACADS (acyl-CoA dehydrogenase short chain): short chain acyl-CoA dehydrogenase deficiency (OMIM:201470); Short chain acyl-CoA dehydrogenase deficiency (ORPHA:26792, frequent)
- ACD (ACD shelterin complex subunit and telomerase recruitment factor): Hoyeraal-Hreidarsson syndrome (ORPHA:3322, very frequent)
- ACO2: infantile cerebellar-retinal degeneration (OMIM:614559)
- ACOX1: Peroxisomal acyl-CoA oxidase deficiency (ORPHA:2971, frequent)
- ACSF3: combined malonic and methylmalonic acidemia (OMIM:614265); Combined malonic and methylmalonic acidemia (ORPHA:289504, occasional)
- ACSL5: diarrhea 13 (OMIM:620357, 5/5)
- ACTA1: Congenital fiber-type disproportion myopathy (ORPHA:2020, frequent)
- ACTB: Baraitser-Winter syndrome 1 (OMIM:243310); Baraitser-Winter cerebrofrontofacial syndrome (ORPHA:2995, very frequent)
- ACTG1: Baraitser-Winter cerebrofrontofacial syndrome (ORPHA:2995, very frequent)
- ACTL6B: Non-specific early-onset epileptic encephalopathy (ORPHA:442835, frequent)
- ACVR1: Fibrodysplasia ossificans progressiva (ORPHA:337, occasional)
- ADA: T-B-NK- severe combined immunodeficiency due to adenosine deaminase deficiency (ORPHA:277, frequent); Omenn syndrome (ORPHA:39041, very frequent); severe combined immunodeficiency, autosomal recessive, T cell-negative, B cell-negative, NK cell-negative, due to adenosine deaminase deficiency (OMIM:102700, 2/2)
- ADAM17: inflammatory skin and bowel disease, neonatal, 1 (OMIM:614328, 1/2)
- ADAR (adenosine deaminase RNA specific): Familial infantile bilateral striatal necrosis (ORPHA:225154, frequent)
- ADAT3: intellectual disability-strabismus syndrome (OMIM:615286, 22/24); Intellectual disability-strabismus syndrome (ORPHA:363528, very frequent)
- ADCY5: neurodevelopmental disorder with hyperkinetic movements and dyskinesia (OMIM:619651, 1/2)
- ADH5: AMED syndrome, digenic (OMIM:619151, 3/7)
- ADK: adenosine kinase deficiency (OMIM:614300, 2/2)
- ADNP: ADNP-related multiple congenital anomalies - intellectual disability - autism spectrum disorder (OMIM:615873, 1/10)
- AFF3: KINSSHIP syndrome (OMIM:619297, 14/18)
- AFG2A: microcephaly-intellectual disability-sensorineural hearing loss-epilepsy-abnormal muscle tone syndrome (OMIM:616577, 6/14)
- AGPS: rhizomelic chondrodysplasia punctata type 3 (OMIM:600121)
- AGR2: respiratory infections, recurrent, and failure to thrive with or without diarrhea (OMIM:620233, 13/13)
- AGTPBP1: neurodegeneration, childhood-onset, with cerebellar atrophy (OMIM:618276, 3/13); Pontocerebellar hypoplasia type 1 (ORPHA:2254, frequent)
- AGXT: Primary hyperoxaluria type 1 (ORPHA:93598, frequent)
- AHCY: S-adenosylhomocysteine hydrolase deficiency (ORPHA:88618, frequent); hypermethioninemia with deficiency of S-adenosylhomocysteine hydrolase (OMIM:613752)
- AHDC1 (AT-hook DNA binding motif containing 1): AHDC1-related intellectual disability-obstructive sleep apnea-mild dysmorphism syndrome (ORPHA:412069, frequent); AHDC1-related intellectual disability - obstructive sleep apnea - mild dysmorphism syndrome (OMIM:615829, 9/15)
- AIMP1: leukodystrophy, hypomyelinating, 3 (OMIM:260600, 7/7)
- AK2: Reticular dysgenesis (ORPHA:33355, frequent)
- AKR1D1: congenital bile acid synthesis defect 2 (OMIM:235555); Congenital bile acid synthesis defect type 2 (ORPHA:79303, frequent)
- ALAD: porphyria due to ALA dehydratase deficiency (OMIM:612740, 1/1)
- ALDH18A1: ALDH18A1-related de Barsy syndrome (OMIM:219150, 6/6)
- ALDOB: hereditary fructose intolerance (OMIM:229600)
- ALG11: ALG11-CDG (ORPHA:280071, occasional)
- ALG12: ALG12-CDG (ORPHA:79324, frequent); ALG12-congenital disorder of glycosylation (OMIM:607143, 1/1)
- ALG3: ALG3-congenital disorder of glycosylation (OMIM:601110)
- ALG6: ALG6-CDG (ORPHA:79320, frequent)
- ALG8: ALG8-congenital disorder of glycosylation (OMIM:608104, 3/3); ALG8-CDG (ORPHA:79325, occasional)
- ALG9: ALG9-congenital disorder of glycosylation (OMIM:608776, 4/5)
- ALOX12B: Congenital ichthyosiform erythroderma (ORPHA:79394, frequent)
- ALOXE3: Congenital ichthyosiform erythroderma (ORPHA:79394, frequent)
- ALPK3: cardiomyopathy, familial hypertrophic 27 (OMIM:618052, 1/1)
- ALPL (alkaline phosphatase, biomineralization associated): infantile hypophosphatasia (OMIM:241500)
- AMACR (alpha-methylacyl-CoA racemase): congenital bile acid synthesis defect 4 (OMIM:214950)
- AMER1: osteopathia striata with cranial sclerosis (OMIM:300373)
- AMN: Imerslund-Gräsbeck syndrome (ORPHA:35858, occasional)
- ANKRD11: KBG syndrome (OMIM:148050, 6/42)
- ANKRD55: Oligoarticular juvenile idiopathic arthritis (ORPHA:85410, frequent)
- ANO1: intestinal dysmotility syndrome (OMIM:620045, 1/2)
- ANTXR2: hyaline fibromatosis syndrome (OMIM:228600, 19/35); Infantile systemic hyalinosis (ORPHA:2176, very frequent)
- AP1B1: ichthyosiform erythroderma, corneal involvement, and hearing loss (OMIM:242150)
- AP3B2 (adaptor related protein complex 3 subunit beta 2): Non-specific early-onset epileptic encephalopathy (ORPHA:442835, frequent)
- AQP2: Arginine vasopressin resistance (ORPHA:223, frequent); diabetes insipidus, nephrogenic, autosomal (OMIM:125800)
- ARCN1: short stature, rhizomelic, with microcephaly, micrognathia, and developmental delay (OMIM:617164, 1/4)
- ARFGEF2: periventricular heterotopia with microcephaly, autosomal recessive (OMIM:608097, occasional)
- ARHGAP31: Adams-Oliver syndrome (ORPHA:974, very frequent)
- ARID1B: 6q25.2q25.3 microdeletion syndrome (ORPHA:251056, frequent)
- ARPC1B: platelet abnormalities with eosinophilia and immune-mediated inflammatory disease (OMIM:617718)
- ARVCF: 22q11.2 deletion syndrome (ORPHA:567, occasional)
- ARX: Early infantile developmental and epileptic encephalopathy (ORPHA:1934, very rare)
- ASAH1: Farber disease (ORPHA:333, frequent); Farber lipogranulomatosis (OMIM:228000)
- ASCL1: Haddad syndrome (ORPHA:99803, very frequent)
- ASL: argininosuccinic aciduria (OMIM:207900)
- ASNS: congenital microcephaly - severe encephalopathy - progressive cerebral atrophy syndrome (OMIM:615574, 1/1)
- ASS1: citrullinemia type I (OMIM:215700)
- ASXL1: Bohring-Opitz syndrome (OMIM:605039, 6/6)
- ASXL3: Bainbridge-Ropers syndrome (OMIM:615485, 4/4)
- ATM: Ataxia-telangiectasia (ORPHA:100, occasional); ataxia telangiectasia (OMIM:208900, 39/104)
- ATP1A2: Alternating hemiplegia of childhood (ORPHA:2131, frequent); Non-specific early-onset epileptic encephalopathy (ORPHA:442835, frequent)
- ATP1A3 (ATPase Na+/K+ transporting subunit alpha 3): Alternating hemiplegia of childhood (ORPHA:2131, frequent); Non-specific early-onset epileptic encephalopathy (ORPHA:442835, frequent)
- ATP5F1A: combined oxidative phosphorylation deficiency 22 (OMIM:616045, 1/2); mitochondrial complex V (ATP synthase) deficiency, nuclear type 4A (OMIM:620358, 4/6)
- ATP5F1B: hypermetabolism due to uncoupled mitochondrial oxidative phosphorylation 2 (OMIM:620085, 2/2)
- ATP6AP1: immunodeficiency 47 (OMIM:300972, 1/1)
- ATP6V0A2: wrinkly skin syndrome (OMIM:278250); autosomal recessive cutis laxa type 2A (OMIM:219200); Wrinkly skin syndrome (ORPHA:2834, very frequent); 1 more
- ATP6V0A4: renal tubular acidosis, distal, 3, with or without sensorineural hearing loss (OMIM:602722)
- ATP6V1A: autosomal recessive cutis laxa type 2D (OMIM:617403, 1/1); Non-specific early-onset epileptic encephalopathy (ORPHA:442835, frequent); Autosomal recessive cutis laxa type 2, classic type (ORPHA:357074, very frequent)
- ATP6V1B1: renal tubular acidosis, distal, 2, with progressive sensorineural hearing loss (OMIM:267300, 2/2)
- ATP6V1E1: Autosomal recessive cutis laxa type 2, classic type (ORPHA:357074, very frequent)
- ATP7B (ATPase copper transporting beta): Wilson disease (ORPHA:905, very frequent)
- ATP8B1: progressive familial intrahepatic cholestasis type 1 (OMIM:211600)
- ATP9A: neurodevelopmental disorder with poor growth and behavioral abnormalities (OMIM:620242, 3/3)
- ATPAF2: mitochondrial complex V (ATP synthase) deficiency, nuclear type 1 (OMIM:604273, 1/1)
- ATXN7: Spinocerebellar ataxia type 7 (ORPHA:94147, frequent)
- AUH: 3-methylglutaconic aciduria type 1 (OMIM:250950); 3-methylglutaconic aciduria type 1 (ORPHA:67046, very frequent)
- AVPR2: Arginine vasopressin resistance (ORPHA:223, frequent); diabetes insipidus, nephrogenic, X-linked (OMIM:304800)
- B3GALT6: Al-Gazali Syndrome (OMIM:609465, 1/1)
- B4GALT7 (beta-1,4-galactosyltransferase 7): Ehlers-Danlos syndrome, spondylodysplastic type, 1 (OMIM:130070)
- BANF1: Nestor-Guillermo progeria syndrome (OMIM:614008, 3/4)
- BCAP31: severe motor and intellectual disabilities-sensorineural deafness-dystonia syndrome (OMIM:300475, 7/7); Severe motor and intellectual disabilities-sensorineural deafness-dystonia syndrome (ORPHA:369939, very frequent)
- BCL11A: 2p15p16.1 microdeletion syndrome (ORPHA:261349, frequent)
- BCS1L (BCS1 ubiquinol-cytochrome c reductase complex chaperone): mitochondrial complex III deficiency nuclear type 1 (OMIM:124000, 1/1)
- BICRA: Coffin-Siris syndrome 12 (OMIM:619325, 5/12)
- BLNK: Autosomal non-syndromic agammaglobulinemia (ORPHA:33110, frequent)
- BMP4: microphthalmia with brain and digit anomalies (OMIM:607932)
- BMPR1A: juvenile polyposis syndrome (OMIM:174900, frequent)
- BORCS8: neurodegeneration, infantile-onset, with optic atrophy and brain abnormalities (OMIM:620987, 5/5)
- BRAF (B-Raf proto-oncogene, serine/threonine kinase): cardiofaciocutaneous syndrome 1 (OMIM:115150, 14/17)
- BRCA1: Fanconi anemia, complementation group S (OMIM:617883)
- BRCA2: Fanconi anemia complementation group D1 (OMIM:605724, 5/7)
- BRD4: Cornelia de Lange syndrome (ORPHA:199, frequent)
- BRF1 (BRF1 general transcription factor IIIB subunit): Cerebellar-facial-dental syndrome (ORPHA:444072, frequent)
- BSND: Bartter disease type 4A (OMIM:602522); Bartter syndrome type 4 (ORPHA:89938, frequent)
- BTK: X-linked agammaglobulinemia (ORPHA:47, very frequent)
- BUD13: achalasia-progeroid syndrome (OMIM:621123, 3/5)
- C2orf69: combined oxidative phosphorylation deficiency 53 (OMIM:619423, 9/9)
- CA12 (carbonic anhydrase 12): isolated hyperchlorhidrosis (OMIM:143860, 7/7)
- CA2: Osteopetrosis with renal tubular acidosis (ORPHA:2785, occasional)
- CACNA1A (calcium voltage-gated channel subunit alpha1 A): Alternating hemiplegia of childhood (ORPHA:2131, frequent); Non-specific early-onset epileptic encephalopathy (ORPHA:442835, frequent)
- CACNA1B: Non-specific early-onset epileptic encephalopathy (ORPHA:442835, frequent)
- CACNA1E: Early infantile developmental and epileptic encephalopathy (ORPHA:1934, very rare)
- CACNA2D1: Non-specific early-onset epileptic encephalopathy (ORPHA:442835, frequent)
- CAD: developmental and epileptic encephalopathy, 50 (OMIM:616457, 1/1)
- CAMKMT: 2p21 microdeletion syndrome (ORPHA:163693, very frequent)
- CAPNS1: primary pulmonary hypertension 6 (OMIM:620777, 3/4)
- CARMIL2: severe combined immunodeficiency due to CARMIL2 deficiency (OMIM:618131, 4/4)
- CARS2: combined oxidative phosphorylation defect type 27 (OMIM:616672, 1/1)
- CASK: X-linked intellectual disability, Najm type (ORPHA:163937, occasional); Early infantile developmental and epileptic encephalopathy (ORPHA:1934, very rare)
- CASP8: autoimmune lymphoproliferative syndrome type 2B (OMIM:607271, 2/2)
- CASR: neonatal severe primary hyperparathyroidism (OMIM:239200)
- CASZ1 (castor zinc finger 1): 1p36 deletion syndrome (ORPHA:1606, very frequent)
- CAV1: partial lipodystrophy, congenital cataracts, and neurodegeneration syndrome (OMIM:606721, 1/2)
- CAVIN1: congenital generalized lipodystrophy type 4 (OMIM:613327)
- CBFB: cleidocranial dysplasia 2 (OMIM:620099, 1/8)
- CBL: CBL-related disorder (OMIM:613563, 2/3)
- CBS (cystathionine beta-synthase): classic homocystinuria (OMIM:236200, occasional)
- CCT3: neurodevelopmental disorder with speech or visual impairment and brain hypomyelination (OMIM:621034, 1/1)
- CD247: Oligoarticular juvenile idiopathic arthritis (ORPHA:85410, frequent)
- CD3D: immunodeficiency 19 (OMIM:615617)
- CD3G: combined immunodeficiency due to CD3gamma deficiency (OMIM:615607, 1/2)
- CD40LG: hyper-IgM syndrome type 1 (OMIM:308230, 18/56)
- CD79A: Autosomal non-syndromic agammaglobulinemia (ORPHA:33110, frequent); agammaglobulinemia 3, autosomal recessive (OMIM:613501, 1/1)
- CD79B: Autosomal non-syndromic agammaglobulinemia (ORPHA:33110, frequent)
- CD96: C syndrome (OMIM:211750)
- CDC45 (cell division cycle 45): Ear-patella-short stature syndrome (ORPHA:2554, very frequent)
- CDC6: Ear-patella-short stature syndrome (ORPHA:2554, very frequent); Meier-Gorlin syndrome 5 (OMIM:613805, 1/1)
- CDK19: Non-specific early-onset epileptic encephalopathy (ORPHA:442835, frequent)
- CDKL5: Early infantile developmental and epileptic encephalopathy (ORPHA:1934, very rare)
- CDON: Midline interhemispheric variant of holoprosencephaly (ORPHA:93926, very frequent); Lobar holoprosencephaly (ORPHA:93924, frequent); Alobar holoprosencephaly (ORPHA:93925, very frequent); 2 more
- CDT1: Ear-patella-short stature syndrome (ORPHA:2554, very frequent); Meier-Gorlin syndrome 4 (OMIM:613804)
- CEACAM3: Cystic fibrosis (ORPHA:586, frequent)
- CEACAM6: Cystic fibrosis (ORPHA:586, frequent)
- CELF2: Non-specific early-onset epileptic encephalopathy (ORPHA:442835, frequent)
- CENPT: short stature and microcephaly with genital anomalies (OMIM:618702, 1/2)
- CERS3: Congenital ichthyosiform erythroderma (ORPHA:79394, frequent)
- CFTR: cystic fibrosis (OMIM:219700, 8/21); Cystic fibrosis (ORPHA:586, frequent)
- CHASERR: neurodevelopmental disorder with dysmorphic facies, absent speech and ambulation, and brain abnormalities (OMIM:621012, 1/1)
- CHD7: Omenn syndrome (ORPHA:39041, very frequent)
- CHRM3: Prune belly syndrome (ORPHA:2970, occasional)
- CHRNA3: urinary bladder, atony of (OMIM:191800, 1/5)
- CHRNG: Autosomal recessive multiple pterygium syndrome (ORPHA:2990, occasional)
- CIITA: MHC class II deficiency (OMIM:209920); Immunodeficiency by defective expression of MHC class II (ORPHA:572, frequent)
- CIT: microcephaly 17, primary, autosomal recessive (OMIM:617090)
- CLCA4: Cystic fibrosis (ORPHA:586, frequent)
- CLCN3: neurodevelopmental disorder with hypotonia and brain abnormalities (OMIM:619512, 4/9)
- CLCNKA: Bartter disease type 4B (OMIM:613090); Bartter syndrome type 4 (ORPHA:89938, frequent)
- CLCNKB: Bartter disease type 4B (OMIM:613090); Gitelman syndrome (ORPHA:358, frequent); Bartter syndrome type 4 (ORPHA:89938, frequent)
- CLDN16: renal hypomagnesemia 3 (OMIM:248250, 18/35)
- CLMP: congenital short bowel syndrome, autosomal recessive (OMIM:615237, 3/3)
- CLTC: Non-specific early-onset epileptic encephalopathy (ORPHA:442835, frequent)
- CNKSR2: Non-specific early-onset epileptic encephalopathy (ORPHA:442835, frequent)
- COA8: Non-progressive predominantly posterior cavitating leukoencephalopathy with peripheral neuropathy (ORPHA:436271, frequent)
- COG1: COG1-CDG (ORPHA:263508, frequent)
- COG4: COG4-congenital disorder of glycosylation (OMIM:613489, occasional)
- COG6: COG6-congenital disorder of glycosylation (OMIM:614576, 3/10)
- COG7: COG7-congenital disorder of glycosylation (OMIM:608779, 3/3); COG7-CDG (ORPHA:79333, very frequent)
- COG8: COG8-CDG (ORPHA:95428, frequent); COG8-congenital disorder of glycosylation (OMIM:611182, 1/3)
- COL12A1 (collagen type XII alpha 1 chain): Myopathic Ehlers-Danlos syndrome (ORPHA:536516, occasional)
- COL4A5: X-linked Alport syndrome-diffuse leiomyomatosis (ORPHA:1018, frequent)
- COL4A6: X-linked Alport syndrome-diffuse leiomyomatosis (ORPHA:1018, frequent)
- COL6A1: Ullrich congenital muscular dystrophy 1A (OMIM:254090)
- COL7A1: Autosomal recessive generalized dystrophic epidermolysis bullosa, intermediate form (ORPHA:89842, frequent)
- COMT (catechol-O-methyltransferase): 22q11.2 deletion syndrome (ORPHA:567, occasional)
- COQ4: neonatal encephalomyopathy-cardiomyopathy-respiratory distress syndrome (OMIM:616276, 2/2)
- COX10: mitochondrial complex IV deficiency, nuclear type 1 (OMIM:220110, 2/2); mitochondrial complex IV deficiency, nuclear type 3 (OMIM:619046, 1/1)
- COX15: mitochondrial complex IV deficiency, nuclear type 1 (OMIM:220110, 2/2)
- COX4I1: mitochondrial complex IV deficiency, nuclear type 16 (OMIM:619060, 1/1)
- COX4I2: Exocrine Pancreatic Insufficiency, Dyserythropoietic Anemia, and Calvarial Hyperostosis (OMIM:612714, 5/5)
- COX6B1: mitochondrial complex IV deficiency, nuclear type 1 (OMIM:220110, 2/2)
- COX7B: Microphthalmia with linear skin defects syndrome (ORPHA:2556, occasional)
- CPLANE1: orofaciodigital syndrome type 6 (OMIM:277170); Orofaciodigital syndrome type 6 (ORPHA:2754, frequent)
- CPLX1: Wolf-Hirschhorn syndrome (OMIM:194190, frequent); Wolf-Hirschhorn syndrome (ORPHA:280, very frequent)
- CPS1: carbamoyl phosphate synthetase I deficiency disease (OMIM:237300)
- CPSF3: neurodevelopmental disorder with microcephaly, hypotonia, nystagmus, and seizures (OMIM:619876, 2/8)
- CREBBP: Rubinstein-Taybi syndrome due to 16p13.3 microdeletion (ORPHA:353281, frequent); Rubinstein-Taybi syndrome due to CREBBP mutations (OMIM:180849, 4/4); Rubinstein-Taybi syndrome due to CREBBP mutations (ORPHA:353277, frequent)
- CRIPTO: Midline interhemispheric variant of holoprosencephaly (ORPHA:93926, very frequent); Lobar holoprosencephaly (ORPHA:93924, frequent); Alobar holoprosencephaly (ORPHA:93925, very frequent); 1 more
- CSF2RA: surfactant metabolism dysfunction, pulmonary, 4 (OMIM:300770, 2/2)
- CSNK2A1: Okur-Chung neurodevelopmental syndrome (OMIM:617062, 2/5)
- CSPP1: Joubert syndrome with Jeune asphyxiating thoracic dystrophy (ORPHA:397715, frequent)
- CTBP1: Wolf-Hirschhorn syndrome (OMIM:194190, frequent); Wolf-Hirschhorn syndrome (ORPHA:280, very frequent)
- CTCF: CTCF-related neurodevelopmental disorder (ORPHA:363611, frequent); CTCF-related neurodevelopmental disorder (OMIM:615502, 22/43)
- CTNS: nephropathic cystinosis (OMIM:219800, 19/23); Infantile nephropathic cystinosis (ORPHA:411629, very frequent); Juvenile nephropathic cystinosis (ORPHA:411634, very rare)
- CUBN: Imerslund-Gräsbeck syndrome (ORPHA:35858, occasional)
- CUL3: neurodevelopmental disorder with or without autism or seizures (OMIM:619239, 1/1)
- CYB5A: 46,XY difference of sex development due to isolated 17,20-lyase deficiency (ORPHA:90796, occasional)
- CYC1: mitochondrial complex III deficiency nuclear type 6 (OMIM:615453, 1/2)
- CYFIP2: Non-specific early-onset epileptic encephalopathy (ORPHA:442835, frequent)
- CYP11A1: 46,XY difference of sex development-adrenal insufficiency due to CYP11A1 deficiency (ORPHA:168558, very frequent); Inherited isolated adrenal insufficiency due to partial CYP11A1 deficiency (ORPHA:289548, very frequent)
- CYP11B2: corticosterone methyloxidase type 2 deficiency (OMIM:610600); corticosterone methyloxidase type 1 deficiency (OMIM:203400); Early-onset familial hypoaldosteronism (ORPHA:556030, very frequent)
- CYP17A1 (cytochrome P450 family 17 subfamily A member 1): 46,XY difference of sex development due to isolated 17,20-lyase deficiency (ORPHA:90796, occasional); Congenital adrenal hyperplasia due to 17-alpha-hydroxylase deficiency (ORPHA:90793, occasional)
- CYP24A1: hypercalcemia, infantile, 1 (OMIM:143880, 5/10)
- CYP27B1: vitamin D-dependent rickets, type 1A (OMIM:264700); Hypocalcemic vitamin D-dependent rickets (ORPHA:289157, very frequent)
- CYP2R1: Hypocalcemic vitamin D-dependent rickets (ORPHA:289157, very frequent); vitamin D hydroxylation-deficient rickets, type 1B (OMIM:600081)
- CYP7B1: congenital bile acid synthesis defect 3 (OMIM:613812, 1/1)
- DACT1 (dishevelled binding antagonist of beta catenin 1): Townes-Brocks syndrome (ORPHA:857, occasional)
- DALRD3: Non-specific early-onset epileptic encephalopathy (ORPHA:442835, frequent)
- DCLRE1C: T-B-NK+ severe combined immunodeficiency due to DCLRE1C deficiency (ORPHA:275, occasional); Omenn syndrome (OMIM:603554, 3/3); severe combined immunodeficiency due to DCLRE1C deficiency (OMIM:602450, 2/2); 1 more
- DCTN4: Cystic fibrosis (ORPHA:586, frequent)
- DDB2: Xeroderma pigmentosum (ORPHA:910, very frequent)
- DDC: Aromatic L-amino acid decarboxylase deficiency (ORPHA:35708, frequent)
- DDOST: DDOST-congenital disorder of glycosylation (OMIM:614507, 1/1); DDOST-CDG (ORPHA:300536, very frequent)
- DEGS1: leukodystrophy, hypomyelinating, 18 (OMIM:618404, 12/18)
- DEPDC5: Non-specific early-onset epileptic encephalopathy (ORPHA:442835, frequent)
- DGAT1: congenital diarrhea 7 with exudative enteropathy (OMIM:615863)
- DGUOK: mitochondrial DNA depletion syndrome 3 (hepatocerebral type) (OMIM:251880, 19/19)
- DHCR24: desmosterolosis (OMIM:602398, 8/9); Desmosterolosis (ORPHA:35107, very frequent)
- DHCR7 (7-dehydrocholesterol reductase): Smith-Lemli-Opitz syndrome (OMIM:270400)
- DHDDS: (OMIM:621567, 1/1); retinitis pigmentosa 59 (OMIM:613861); Non-specific early-onset epileptic encephalopathy (ORPHA:442835, frequent)
- DHRS3: craniosynostosis-scoliosis syndrome (OMIM:621499, 1/1)
- DHRSX: congenital disorder of glycosylation, type 1DD (OMIM:301133, 4/4)
- DHX9: intellectual developmental disorder, autosomal dominant 75 (OMIM:620988, 3/15)
- DISP1 (dispatched RND transporter family member 1): Midline interhemispheric variant of holoprosencephaly (ORPHA:93926, very frequent); Lobar holoprosencephaly (ORPHA:93924, frequent); Alobar holoprosencephaly (ORPHA:93925, very frequent); 1 more
- DKC1: Hoyeraal-Hreidarsson syndrome (ORPHA:3322, very frequent); Cataracts, Hearing Impairment, Nephrotic Syndrome, and Enterocolitis 1 (OMIM:301108, 8/15)
- DLD: Pyruvate dehydrogenase E3 deficiency (ORPHA:2394, occasional)
- DLL1: Midline interhemispheric variant of holoprosencephaly (ORPHA:93926, very frequent); Lobar holoprosencephaly (ORPHA:93924, frequent); Alobar holoprosencephaly (ORPHA:93925, very frequent); 1 more
- DLL4: Adams-Oliver syndrome (ORPHA:974, very frequent)
- DMXL2 (Dmx like 2): Early infantile developmental and epileptic encephalopathy (ORPHA:1934, very rare)
- DNAJC19: 3-methylglutaconic aciduria type 5 (OMIM:610198, 18/18)
- DNAJC21: bone marrow failure syndrome 3 (OMIM:617052, 1/4); Shwachman-Diamond syndrome (ORPHA:811, frequent); Shwachman-Diamond syndrome 1 (OMIM:260400)
- DNASE2 (deoxyribonuclease 2, lysosomal): autoinflammatory-pancytopenia syndrome due to DNASE2 deficiency (OMIM:619858, 2/4)
- DNM1: Non-specific early-onset epileptic encephalopathy (ORPHA:442835, frequent); developmental and epileptic encephalopathy, 31B (OMIM:620352, 1/2)
- DNM1L: encephalopathy, lethal, due to defective mitochondrial peroxisomal fission 1 (OMIM:614388, 2/2)
- DNMT3B (DNA methyltransferase 3 beta): immunodeficiency-centromeric instability-facial anomalies syndrome 1 (OMIM:242860)
- DOCK11: autoinflammatory disease, multisystem, with immune dysregulation, X-linked (OMIM:301109, 3/4)
- DOCK6: Adams-Oliver syndrome (ORPHA:974, very frequent)
- DOCK8: combined immunodeficiency due to DOCK8 deficiency (OMIM:243700, 67/136)
- DOLK: DK1-congenital disorder of glycosylation (OMIM:610768); DK1-CDG (ORPHA:91131, frequent)
- DONSON: Meier-Gorlin syndrome 10 (OMIM:621528, 2/2)
- DPAGT1: DPAGT1-CDG (ORPHA:86309, frequent)
- DPM1: congenital disorder of glycosylation type 1E (OMIM:608799); DPM1-CDG (ORPHA:79322, frequent)
- DPM2: Congenital muscular dystrophy with intellectual disability and severe epilepsy (ORPHA:329178, frequent)
- DPP9: hatipoglu immunodeficiency syndrome (OMIM:620331, 4/4)
- DPYD: dihydropyrimidine dehydrogenase deficiency (OMIM:274270)
- DPYS: Dihydropyrimidinuria (ORPHA:38874, occasional); dihydropyrimidinuria (OMIM:222748, 4/20)
- DRG1: Tan-Almurshedi syndrome (OMIM:620641, 4/4)
- DSG1: severe dermatitis-multiple allergies-metabolic wasting syndrome (OMIM:615508, 3/3)
- DSP: arrhythmogenic cardiomyopathy with wooly hair and keratoderma (OMIM:605676, 1/2)
- DST: congenital myopathy 29 (OMIM:621510, 1/1)
- DYM: Dyggve-Melchior-Clausen disease (ORPHA:239, very frequent)
- DYNC2I1: short-rib thoracic dysplasia 8 with or without polydactyly (OMIM:615503)
- DYNC2LI1: Ellis-Van Creveld syndrome (ORPHA:289, very frequent)
- DYRK1A: Intellectual disability syndrome due to a DYRK1A point mutation (ORPHA:464311, frequent)
- EARS2: leukoencephalopathy-thalamus and brainstem anomalies-high lactate syndrome (OMIM:614924)
- EBF3 (EBF transcription factor 3): Distal deletion 10q syndrome (ORPHA:96148, frequent)
- EBP: MEND syndrome (OMIM:300960, 1/1); MEND syndrome (ORPHA:401973, frequent); X-linked chondrodysplasia punctata 2 (OMIM:302960)
- EDNRA: Cystic fibrosis (ORPHA:586, frequent)
- EEF1A2: Non-specific early-onset epileptic encephalopathy (ORPHA:442835, frequent)
- EFEMP1: cutis laxa, autosomal recessive, type 1d (OMIM:620780, 1/4)
- EFL1: Shwachman-Diamond syndrome (ORPHA:811, frequent); Shwachman-Diamond syndrome 2 (OMIM:617941, 5/6)
- EGFR: inflammatory skin and bowel disease, neonatal, 2 (OMIM:616069, 1/1)
- EHMT1: Kleefstra syndrome due to 9q34 microdeletion (ORPHA:96147, occasional); Kleefstra syndrome due to a point mutation (ORPHA:261652, occasional)
- EIF4A2 (eukaryotic translation initiation factor 4A2): neurodevelopmental disorder with hypotonia and speech delay, with or without seizures (OMIM:620455, 4/4)
- EIF5A: Faundes-Banka syndrome (OMIM:619376, 1/7)
- ELAC2: combined oxidative phosphorylation defect type 17 (OMIM:615440, 1/5)
- ELFN1: Dursun-Ozgul neurodevelopmental syndrome (OMIM:621344, 3/11)
- ELMO2: Ramon syndrome (ORPHA:3019, very frequent)
- EN1: ENDOVE SYNDROME, LIMB-BRAIN TYPE (OMIM:619218, 1/1)
- EOGT: Adams-Oliver syndrome (ORPHA:974, very frequent)
- EP300: Rubinstein-Taybi syndrome due to EP300 haploinsufficiency (ORPHA:353284, frequent); Rubinstein-Taybi syndrome due to CREBBP mutations (OMIM:180849, 4/4)
- EPCAM: congenital diarrhea 5 with tufting enteropathy (OMIM:613217, 3/5); Congenital tufting enteropathy (ORPHA:92050, very frequent)
- EPG5: Vici syndrome (OMIM:242840)
- EPRS1: leukodystrophy, hypomyelinating, 15 (OMIM:617951, 1/4)
- ERCC2: Xeroderma pigmentosum (ORPHA:910, very frequent)
- ERCC3 (ERCC excision repair 3, TFIIH core complex helicase subunit): Xeroderma pigmentosum (ORPHA:910, very frequent)
